# TRIM56

Organism: Homo sapiens
Source: miEAA, NPInter mature

microRNAs (6):
hsa-miR-15b-5p, hsa-miR-16-1-3p, hsa-miR-195-3p, hsa-miR-424-5p, hsa-miR-497-3p, hsa-miR-503-3p
